GO term: positive regulation of growth rate
Species: Macaca mulatta
Database: Gene Ontology annotations
Description: Any process that increases the rate of growth of all or part of an organism.
Identifier: GO:0040010
Synonyms: up regulation of growth rate; up-regulation of growth rate; upregulation of growth rate
Parent terms: is a regulation of growth rate; is a positive regulation of growth
Aspect: biological process
Evidence codes: IEA electronic annotation

Genes annotated directly (1):
- RFTN1 (raftlin, lipid raft linker 1): involved in, IEA
